# Peptidase M13, N-terminal domain

Organism: Homo sapiens
Source: Harmonizome dataset InterPro Predicted Protein Domain Annotations
Set type: protein domain
Association: protein-protein domain associations by sequence similarity to domain signatures
Measurement: association by computational motif search

Genes (7):
- ECE1 (endothelin converting enzyme 1)
- ECE2 (endothelin converting enzyme 2)
- ECEL1 (endothelin converting enzyme like 1)
- KEL (Kell metallo-endopeptidase (Kell blood group))
- MME (membrane metalloendopeptidase)
- MMEL1 (membrane metalloendopeptidase like 1)
- PHEX (phosphate regulating endopeptidase X-linked)

Link: https://www.ebi.ac.uk/interpro/entry/IPR008753
